Organism: Homo sapiens
Source: Enrichr library Virus-Host PPI P-HIPSTer 2020
Set type: human proteins that interact, or are predicted to interact, with a virus or viral protein
Resource: http://phipster.org/

Genes (23):
- BAG3 (BAG cochaperone 3)
- BRCA1 (BRCA1 DNA repair associated)
- ELAVL1 (ELAV like RNA binding protein 1)
- FN1 (fibronectin 1)
- GLYATL2 (glycine-N-acyltransferase like 2)
- GRB2 (growth factor receptor bound protein 2)
- HNRNPK (heterogeneous nuclear ribonucleoprotein K)
- NPM1 (nucleophosmin 1)
- PSMD4 (proteasome 26S subunit ubiquitin receptor, non-ATPase 4)
- PTS (6-pyruvoyltetrahydropterin synthase)
- RAD23B (RAD23 nucleotide excision repair protein B)
- RPS2 (ribosomal protein S2)
- RPS20 (ribosomal protein S20)
- SRC (SRC proto-oncogene, non-receptor tyrosine kinase)
- STAT1 (signal transducer and activator of transcription 1)
- SUMO2 (small ubiquitin like modifier 2)
- UNG (uracil DNA glycosylase)
- YWHAB (tyrosine 3-monooxygenase/tryptophan 5-monooxygenase activation protein beta)
- YWHAE (tyrosine 3-monooxygenase/tryptophan 5-monooxygenase activation protein epsilon)
- YWHAG (tyrosine 3-monooxygenase/tryptophan 5-monooxygenase activation protein gamma)
- YWHAH (tyrosine 3-monooxygenase/tryptophan 5-monooxygenase activation protein eta)
- YWHAQ (tyrosine 3-monooxygenase/tryptophan 5-monooxygenase activation protein theta)
- YWHAZ (tyrosine 3-monooxygenase/tryptophan 5-monooxygenase activation protein zeta)

Gene list: Cercopithecine betaherpesvirus 5 uracil-DNA glycosylase (gene: UL114)
